SMG1 (SMG1 nonsense mediated mRNA decay associated PI3K related kinase)
Homo sapiens, KEA3, The Kinase Library library

Content: substrates predicted from peptide-array kinase motifs

Predicted substrates (796):
AADAC, ABL1, ABL2, ACD, ACIN1, ADNP, ADRB2, AFDN, AGTRAP, AHCTF1, AHDC1, AIRE, AKAP12, AKAP13, AKR1B1, AKR1B10, AKR1B15, ALDOC, ALKBH5, ALOX5, ALS2, AMER1, ANKHD1, ANKIB1, ANKRD17,
ANKRD52, ANLN, APBB1, APC, AR, ARFGAP3, ARHGAP15, ARHGAP18, ARHGAP23, ARHGAP25, ARHGAP6, ARHGEF11, ARHGEF2, ARID1A, ARID1B, ARL9, ASCC3, ASPM, ASXL2, ATF2, ATG16L1, ATIC, ATM, ATP11C, ATP13A1,
ATP5F1B, ATP5PO, ATP6V1C1, ATP6V1G1, ATP6V1G2, ATP8A1, ATR, ATRIP, ATXN1L, BAG6, BATF3, BCAS3, BCL9L, BEGAIN, BICD2, BOD1L1, BOP1, BPTF, BRAT1, BRCA1, BRD2, BRD4, BRWD1, BTF3, BUB1,
C2CD2L, C2CD3, CACNA1E, CAMLG, CAPZB, CASKIN1, CASKIN2, CBL, CC2D1B, CCDC124, CCDC82, CCDC88B, CCDC9, CCNY, CCNYL1, CCT3, CD300A, CD44, CD6, CDC25B, CDC42, CDH1, CDH2, CDK11A, CDK11B,
CDK13, CDK16, CDR2L, CDT1, CELSR2, CEP162, CEP170, CEP170B, CEP250, CEP72, CEP95, CEP97, CFAP36, CFTR, CGAS, CGNL1, CHD3, CHD6, CHEK1, CHEK2, CHGA, CHGB, CHP1, CHTF18, CIRBP,
CKAP5, CKS1B, CLASP1, CLASP2, CLNS1A, CLP1, CLUH, CNOT12, CNOT2, COBLL1, COPB1, COPS5, COPS7A, CRACD, CRAMP1, CREBBP, CRTC1, CRTC3, CSTB, CSTF2, CSTF2T, CTDSP1, CTNNB1, CTU2, CUX1,
CUX2, CWC15, CYB5R1, CYFIP1, CYP2E1, DAB2, DAXX, DBI, DBN1, DBNL, DCK, DCP2, DCTN1, DDX1, DDX18, DDX24, DDX46, DDX6, DENND2A, DENND4A, DENND4C, DENND5A, DES, DFFA, DHPS,
DHX9, DIAPH3, DMD, DNA2, DNAJC30, DNM1L, DNMBP, DNTTIP2, DOCK2, DOCK5, DOCK7, DOCK8, DOCK9, DOT1L, DPYSL5, DTL, DTX1, DTX3L, DTYMK, DVL3, ECPAS, EDC3, EDC4, EEF1B2, EHD3,
EHMT2, EIF3C, EIF3CL, EIF3K, EIF4EBP1, EIF4ENIF1, ELAVL1, ELAVL2, ELL, ELL2, ENAH, ENSA, EP400, EPN2, EPN3, EPRS1, EPS8L2, ERCC6L, ESYT1, ETHE1, ETS1, ETS2, EXOC8, EXOSC10, EXPH5,
EYA3, EZH2, EZR, F5, FABP1, FAM114A2, FAM169A, FAM171A1, FAM234B, FANCA, FANCD2, FANCM, FARP2, FBLIM1, FBLN1, FBXO31, FBXO46, FERMT3, FEZ2, FGF23, FH, FIGNL1, FKBP4, FLNA, FLNC,
FMR1, FN1, FOXK1, FOXN2, FRMD4A, FUS, FYB1, G6PD, GCG, GCLC, GEMIN6, GINS2, GLRX, GLYR1, GNB1, GNB2, GOLGA8R, GOLGB1, GP1BA, GP1BB, GSDMD, GSTP1, GTF2F2, GTPBP4, HAUS6,
HDAC4, HDLBP, HERC1, HEXIM2, HHATL, HIC1, HIF1A, HIVEP2, HMX1, HNRNPA0, HNRNPF, HNRNPH1, HNRNPH2, HNRNPLL, HNRNPU, HNRNPUL1, HSPA6, HUWE1, ICE2, ID3, IFNAR1, IKBKB, IKBKG, IL16, IMMT,
IPO4, IRF8, ITCH, ITGB4, ITPKB, IVL, KANK1, KANSL1, KARS1, KAT7, KCMF1, KHSRP, KIAA1217, KIAA1549L, KIAA1671, KIF14, KIF20A, KIF20B, KIF5B, KIRREL1, KIZ, KLC4, KLF5, KMT2B, L1CAM,
LAD1, LAMTOR1, LARP1, LAS1L, LAT, LATS1, LBHD1, LBR, LDB3, LEMD3, LIMA1, LIMCH1, LMNA, LMO7, LPCAT4, LRRC45, LRRK2, LSM14A, LSR, LTBP1, LTO1, LUC7L3, LYST, MACC1, MACF1,
MAGEA11, MAGED2, MAML3, MAP1A, MAP1S, MAP4, MAPK14, MAPKAP1, MARCHF3, MAST2, MBLAC1, MCC, MCPH1, MDH2, MDM2, MED1, MED19, METAP1, METTL16, MGA, MIA3, MIB1, MICAL3, MID1, MINK1,
MKI67, MKNK1, MRE11, MRTFB, MSL1, MTA2, MTDH, MTFR1, MTFR2, MTUS1, MUC16, MUC17, MUSTN1, MYBBP1A, MYCT1, MYH9, MYL1, MYLK2, MYO9A, MYOF, MYOM1, NACA, NAV1, NBEAL1, NBEAL2,
NBN, NCAPD2, NCAPH2, NCF1, NCOA2, NDRG2, NFAT5, NFIX, NFRKB, NHSL3, NIPBL, NKAP, NKX3-1, NOB1, NOL4L, NPM3, NRBF2, NUCB1, NUMA1, NUMB, NUMBL, NUP153, NUP93, OBI1, OBSCN,
OCLN, OGFR, P2RY12, P3H1, P4HB, P4HTM, PADI2, PAFAH1B2, PALB2, PALLD, PALM2AKAP2, PALM3, PARP1, PASD1, PBX1, PCBP1, PCBP2, PCIF1, PCM1, PCNP, PCNT, PCNX3, PCP4, PDLIM7, PDX1,
PEAK1, PEG3, PER2, PEX1, PHACTR2, PHACTR4, PHC2, PHC3, PHF14, PHF2, PHF6, PHLPP2, PIDD1, PIEZO2, PIMREG, PITPNM3, PJA2, PKP1, PLA2G4A, PLEKHA3, PLEKHH2, PLEKHM1, POLE4, POLR1C, POP1,
POP4, POU2F1, POU5F1, PPHLN1, PPM1D, PPME1, PPP1CA, PPP1CB, PPP1CC, PPP1R3E, PPP1R7, PPP6R1, PRAM1, PRKAA1, PRKDC, PRPF40A, PRRC2A, PRUNE1, PSD4, PSMD2, PSMD4, PTK2, PTPN1, PTPN12, PTPN21,
PTPN6, PTPN7, PUM1, PUS10, QPRT, RAB11FIP1, RAB29, RAB40C, RAB4A, RAC1, RAC2, RAC3, RACGAP1, RAD1, RAD17, RAD23A, RAG2, RANBP3, RANBP9, RAPGEF1, RAPGEF6, RASAL3, RASGRP1, RASSF1, RB1CC1,
RBBP5, RBBP8, RBIS, RBM34, RBM4, REXO1, RFWD3, RFX5, RHBDD1, RHBDF2, RIC1, RIF1, RIMS1, RIMS3, RIPK1, RIPK2, RIPOR1, RIPOR2, RNF2, RNF20, RNF213, RNF214, RNF216, RNF40, RNF6,
ROBO4, ROCK2, RORA, RPA2, RPAP3, RPL22L1, RPL35, RPN2, RPP25, RPRD2, RPS13, RPSA, RPTOR, RREB1, RRP12, RRP8, RTL10, RUFY1, RUNDC1, RYR2, S100A7, S100A7A, SACK1E, SACK1G, SACK1H,
SARS1, SCAF11, SCAMP1, SCAP, SCLT1, SCYL2, SDCBP, SEC23IP, SEC24C, SEC24D, SEPTIN10, SEPTIN9, SERPINB6, SETD1B, SETD2, SF3B1, SF3B5, SFPQ, SH2D4B, SH3BP5, SH3GLB2, SHFL, SIM2, SIN3A, SIPA1,
SIPA1L1, SIRT6, SIT1, SIX4, SLC12A6, SLC12A7, SLC4A1AP, SLC4A2, SLC7A7, SLF2, SLK, SLTM, SLX4, SMARCA2, SMARCAL1, SMARCC1, SMC3, SMC5, SMG5, SMG8, SMG9, SMURF2, SNAP23, SNRNP70, SNUPN,
SNW1, SNX1, SNX2, SNX29, SORBS3, SOS1, SOX7, SP1, SP4, SPAG9, SPAST, SPATA13, SPECC1, SPEG, SPEN, SPG21, SPTBN1, SRC, SRCAP, SRCIN1, SRF, SRRM2, SSH2, SST, STARD13,
STIL, STING1, STK10, STK33, STK38L, STK39, STOM, STON2, STRN3, STUB1, SUGT1, SUPT5H, SVIL, SYMPK, SYNE1, SYNM, SYNPO, SZT2, TAF15, TAGLN2, TANC2, TARDBP, TARS1, TBC1D1, TBL1XR1,
TBXA2R, TCAP, TCF12, TCF20, TCF4, TCOF1, TDP1, TERF1, TERF2, TESPA1, TEX10, TFIP11, THRAP3, TIMM44, TLN1, TMC5, TMEM233, TMPO, TNNI3, TNS1, TOPBP1, TOPORS, TP53, TP53BP1, TPD52L2,
TPI1, TPR, TPX2, TRAPPC14, TRIM28, TRIM33, TRIO, TRIOBP, TRIP6, TRIT1, TRPC6, TRPM7, TRRAP, TSEN34, TTC28, TTN, TTYH3, TUT4, TUT7, TWF1, UBA2, UBAP2, UBASH3B, UBE2C, UBE4B,
UBIAD1, UBR3, UBR5, UBTF, UBXN4, UBXN6, UGP2, UHRF1, UIMC1, UNC5B, UNK, UPF1, USE1, USP20, USP25, USP3, USP32, USP6NL, USP9X, USPL1, UTP14A, UTP25, VAMP2, VAMP3, VCP,
VDAC3, VHL, VPS13D, VPS35, WASHC2A, WASHC2C, WDFY3, WDR26, WDR44, WNK1, WRN, WWC1, XRCC5, YAP1, YEATS2, YIPF5, YJU2B, YLPM1, ZBTB10, ZBTB2, ZBTB21, ZBTB33, ZBTB44, ZC3H10, ZC3H13,
ZC3H14, ZC3HAV1, ZC3HC1, ZIM2, ZKSCAN4, ZKSCAN8, ZMYM4, ZNF217, ZNF316, ZNF324, ZNF407, ZNF420, ZNF462, ZNF507, ZNF574, ZNF594, ZNF638, ZNF862, ZNRD2, ZNRF2, ZYX
